inositol phosphate phosphatase activity
Bos taurus, Gene Ontology annotations

Catalysis of the reaction: inositol phosphate(n) + H2O = inositol phosphate(n-1) + phosphate. This reaction is the removal of a phosphate group from an inositol phosphate.

Identifier: GO:0052745
Parent terms: is a phosphatase activity
Child terms with annotated genes: inositol hexakisphosphate phosphatase activity (1); inositol bisphosphate phosphatase activity (3); inositol trisphosphate phosphatase activity (10); inositol tetrakisphosphate phosphatase activity (3); inositol pentakisphosphate phosphatase activity (1); inositol monophosphate phosphatase activity (3)
Aspect: molecular function
Evidence codes: IEA electronic annotation

Genes annotated directly (3):
- INPP5B (inositol polyphosphate-5-phosphatase B): enables, IEA
- MINPP1 (multiple inositol-polyphosphate phosphatase 1): enables, IEA
- OCRL (OCRL inositol polyphosphate-5-phosphatase): enables, IEA

Further genes annotated to more specific terms (13):
BPNT1, IMPA1, IMPA2, INPP1, INPP5A, INPP5E, INPP5F, INPP5J, INPP5K, INPPL1, PTEN, SYNJ1, SYNJ2
